# ligase activity, forming carbon-nitrogen bonds

Organism: Escherichia coli K-12
Source: Gene Ontology annotations
Aspect: molecular function
Evidence codes: IBA biological aspect of ancestor; IDA direct assay; IEA electronic annotation

Catalysis of the joining of two molecules, or two groups within a single molecule, via a carbon-nitrogen bond, with the concomitant hydrolysis of the diphosphate bond in ATP or a similar triphosphate.

Genes annotated directly (2):
- pncB (nicotinate phosphoribosyltransferase): enables, IDA PMID:2211655
- ybdK (putative glutamate--cysteine ligase 2): enables, IEA; IBA

Genes annotated directly: enables, IEA (6):
queC, nadE, puuA, gshA, tilS, carB

Further genes annotated to more specific terms (38):
- murF (UDP-N-acetylmuramoyl-tripeptide--D-alanyl-D-alanine ligase)
- ddlB (D-alanine--D-alanine ligase B)
- mpl (UDP-N-acetylmuramate--L-alanyl-gamma-D-glutamyl-meso-2,6-diaminoheptanedioate ligase)
- purL (phosphoribosylformylglycinamide synthetase)
- asnB (asparagine synthetase B)
- pyrG (CTP synthetase)
- birA (DNA-binding transcriptional repressor/biotin-)
- asnA (asparagine synthetase A)
- murD (UDP-N-acetylmuramoyl-L-alanine--D-glutamate ligase)
- bidA (dethiobiotin synthetase BidA)
- rimK (ribosomal protein S6 modification protein)
- entB (enterobactin synthase component B)
- gss (fused glutathionylspermidine amidase/glutathionylspermidine synthetase)
- accC (biotin carboxylase)
- ddlA (D-alanine--D-alanine ligase A)
- folC (bifunctional folylpolyglutamate synthetase/dihydrofolate synthetase)
- gshB (glutathione synthetase)
- entF (apo-serine activating enzyme)
- purC (phosphoribosylaminoimidazole-succinocarboxamide synthase)
- murE (UDP-N-acetylmuramoyl-L-alanyl-D-glutamate--2,6-diaminopimelate ligase)
- glnA (glutamine synthetase)
- purK (5-(carboxyamino)imidazole ribonucleotide synthase)
- pyrB (aspartate carbamoyltransferase catalytic subunit)
- fau (5-formyltetrahydrofolate cyclo-ligase)
- purM (phosphoribosylformylglycinamide cyclo-ligase)
- dfp (fused 4'-phosphopantothenoylcysteine decarboxylase and phosphopantothenoylcysteine synthetase)
- lplA (lipoate--protein ligase A)
- bioD (dethiobiotin synthetase)
- carA (carbamoyl-phosphate synthetase small subunit)
- argG (argininosuccinate synthetase)
- murC (UDP-N-acetylmuramate--L-alanine ligase)
- entE (2,3-dihydroxybenzoate-AMP ligase)
- purD (phosphoribosylamine--glycine ligase)
- purA (adenylosuccinate synthetase)
- guaA (GMP synthetase)
- epmA (EF-P-lysine lysyltransferase)
- panC (pantothenate synthetase)
- purT (phosphoribosylglycinamide formyltransferase 2)

Identifier: GO:0016879
Parent terms: is a ligase activity
Child terms with annotated genes: CTP synthase activity (1); GMP synthase activity (1); adenylosuccinate synthase activity (1); argininosuccinate synthase activity (1); biotin carboxylase activity (1); biotin--[biotin carboxyl-carrier protein] ligase activity (1); carbamoyl-phosphate synthase (ammonia) activity (1); nicotinate phosphoribosyltransferase activity (1); phosphoribosylamine-glycine ligase activity (2); acid-ammonia (or amide) ligase activity (9); acid-amino acid ligase activity (18); cyclo-ligase activity (4); carbon-nitrogen ligase activity, with glutamine as amido-N-donor (7); tRNA(Ile)-lysidine synthase activity (1); 5-(carboxyamino)imidazole ribonucleotide synthase activity (1)
